abnormal cardiomyocyte apoptosis
Mus musculus (genes given as human orthologs), Harmonizome dataset MPO Gene-Phenotype Associations

change in the timing or the number of cardiac muscle cells undergoing programmed cell death (Mammalian Phenotype Ontology, MP_0003221)

Link: http://www.informatics.jax.org/searches/Phat.cgi?id=MP:0003221
Set type: phenotype
Association: gene-phenotype associations from phenotyping studies of knockout mice
Measurement: association by various assays depending on phenotype

Genes (39):
- MAP3K1 (mitogen-activated protein kinase kinase kinase 1)
- NOL3 (nucleolar protein 3)
- UBE4B (ubiquitination factor E4B)
- MAPK9 (mitogen-activated protein kinase 9)
- BNIP3 (BCL2 interacting protein 3)
- SOD2 (superoxide dismutase 2)
- FGF2 (fibroblast growth factor 2)
- CALCRL (calcitonin receptor like receptor)
- PNPLA2 (patatin like domain 2, triacylglycerol lipase)
- PLA2G5 (phospholipase A2 group V)
- BACH1 (BTB domain and CNC homolog 1)
- BAG3 (BAG cochaperone 3)
- ADM (adrenomedullin)
- XIRP2 (xin actin binding repeat containing 2)
- IVNS1ABP (influenza virus NS1A binding protein)
- CHD7 (chromodomain helicase DNA binding protein 7)
- SOS1 (SOS Ras/Rac guanine nucleotide exchange factor 1)
- CASP3 (caspase 3)
- ACTC1 (actin alpha cardiac muscle 1)
- KIFAP3 (kinesin associated protein 3)
- MAPK8 (mitogen-activated protein kinase 8)
- CASP8 (caspase 8)
- HMOX1 (heme oxygenase 1)
- PTPN11 (protein tyrosine phosphatase non-receptor type 11)
- AIFM1 (apoptosis inducing factor mitochondria associated 1)
- MAPK1 (mitogen-activated protein kinase 1)
- STAT1 (signal transducer and activator of transcription 1)
- TCAP (titin-cap)
- MAPKAPK2 (MAPK activated protein kinase 2)
- SLC8A1 (solute carrier family 8 member A1)
- HDAC2 (histone deacetylase 2)
- CXADR (CXADR cell adhesion molecule)
- RASA1 (RAS p21 protein activator 1)
- CALR (calreticulin)
- YWHAQ (tyrosine 3-monooxygenase/tryptophan 5-monooxygenase activation protein theta)
- INPP5F (inositol polyphosphate-5-phosphatase F)
- TERC (telomerase RNA component)
- SIRT7 (sirtuin 7)
- TRIM54 (tripartite motif containing 54)
